negative regulation of acute inflammatory response to antigenic stimulus
Homo sapiens, Gene Ontology annotations

Any process that stops, prevents, or reduces the frequency, rate, or extent of an acute inflammatory response to an antigenic stimulus.

Identifier: GO:0002865
Synonyms: down regulation of acute inflammatory response to antigenic stimulus; down-regulation of acute inflammatory response to antigenic stimulus; downregulation of acute inflammatory response to antigenic stimulus
Parent terms: is a negative regulation of acute inflammatory response; is a negative regulation of inflammatory response to antigenic stimulus; is a regulation of acute inflammatory response to antigenic stimulus
Regulates: negatively regulates acute inflammatory response to antigenic stimulus
Child terms with annotated genes: negative regulation of hypersensitivity (1)
Aspect: biological process
Evidence codes: IDA direct assay; IEA electronic annotation; IMP mutant phenotype; TAS traceable author statement

Genes annotated directly (5):
- NPY5R (neuropeptide Y receptor Y5): involved in, IEA
- FCGR2B (Fc gamma receptor IIb): involved in, TAS PMID:26683154
- MIR302E (microRNA 302e): involved in, IDA PMID:29748238
- NPY (neuropeptide Y): involved in, IEA
- SELENOS (selenoprotein S): involved in, IMP PMID:18675776
